positive regulation of production of miRNAs involved in gene silencing by miRNA
Homo sapiens, miEAA, miRPathDB GO Biological process mature

microRNAs (13):
hsa-miR-128-3p, hsa-miR-574-3p, hsa-miR-125b-5p, hsa-miR-449a, hsa-miR-29b-3p, hsa-miR-34a-5p, hsa-miR-663a, hsa-miR-200a-3p, hsa-miR-146a-5p, hsa-miR-144-3p, hsa-miR-125a-5p, hsa-miR-34c-5p, hsa-miR-491-5p
